Set: regulation of JAK-STAT cascade (GO:0046425)
Species: Danio rerio
Database: FishEnrichr library GO Biological Process 2018
Set type: genes annotated to a Gene Ontology biological process

Genes (14):
prl2, jak2a, supt5h, leprot, ghra, smtlb, lepr, socs1a, il7r, gh1, smtla, prl, cisha, ghrb
